Joubert syndrome 1
Rattus norvegicus, Rat Genome Database disease ontology annotations

A Joubert syndrome that has material basis in homozygous mutation in the INPP5E gene on chromosome 9q34.

Identifier: DOID:0110980
Synonyms: agenesis of cerebellar vermis; cerebellar vermis agenesis; Cerebello-Oculo-Renal Syndrome; Cerebellooculorenal syndrome 1; Cerebelloparenchymal disorder 4; cerebelloparenchymal disorder IV
Parent terms: is a Joubert syndrome; is a cystic kidney disease; is a Eye Abnormalities
Evidence codes: ISO sequence orthology

Genes annotated directly (26):
- C2cd3 (C2 domain containing 3 centriole elongation regulator): ISO from ClinVar PMID:25741868
- Rlig1 (RNA 5'-phosphate and 3'-OH ligase 1): ISO from ClinVar PMID:16682973
- Tctn2 (tectonic family member 2): ISO from ClinVar PMID:16199547
- Tmsb4x (thymosin beta 4, X-linked): ISO from ClinVar PMID:11349230
- B9d1 (B9 domain containing 1): ISO from ClinVar PMID:16007087; ISO from ClinVar PMID:16199547; ISO from ClinVar PMID:17576681
- Ift172 (intraflagellar transport 172): ISO from ClinVar PMID:24140113
- Tmem237 (transmembrane protein 237): ISO from ClinVar PMID:25741868
- Ttc21b (tetratricopeptide repeat domain 21B): ISO from ClinVar PMID:21258341
- Fto (FTO, alpha-ketoglutarate dependent dioxygenase): ISO from ClinVar PMID:17558409
- Cep290 (centrosomal protein 290): ISO from ClinVar PMID:16199547
- Tmem67 (transmembrane protein 67): ISO from ClinVar PMID:10567047; ISO from ClinVar PMID:16199547
- B9d2 (B9 domain containing 2): ISO from ClinVar PMID:21763481
- Ofd1 (Ofd1 centriole and centriolar satellite protein): ISO from ClinVar PMID:11179005; ISO from ClinVar PMID:16199547
- Rpgrip1l (Rpgrip1-like): ISO from ClinVar PMID:16199547; ISO from ClinVar PMID:17558409
- Mks1 (MKS transition zone complex subunit 1): ISO from ClinVar PMID:16199547; ISO from ClinVar PMID:16415886; ISO from ClinVar PMID:17185389
- Ahi1 (Abelson helper integration site 1): ISO from ClinVar PMID:15322546
- Cplane1 (ciliogenesis and planar polarity effector complex subunit 1): ISO from ClinVar PMID:22425360
- Tctn1 (tectonic family member 1): ISO from ClinVar PMID:16199547; ISO from CTD PMID:21725307
- Katnip (katanin interacting protein): ISO from ClinVar PMID:25741868
- Inpp5e (inositol polyphosphate-5-phosphatase E): ISO from OMIM; ISO from ClinVar PMID:10577920; ISO from ClinVar PMID:15786477; 1 more
- Arl13b (ARF like GTPase 13B): ISO from ClinVar PMID:25741868
- Heatr6 (HEAT repeat containing 6): ISO from ClinVar PMID:28492532
- Tmem216 (transmembrane protein 216): ISO from ClinVar PMID:16199547; ISO from ClinVar PMID:25741868
- Nphp1 (nephrocystin 1): ISO from ClinVar PMID:24746959
- Armc9 (armadillo repeat containing 9): ISO from ClinVar PMID:25741868
- Cc2d2a (coiled-coil and C2 domain containing 2A): ISO from ClinVar PMID:16199547

Genes annotated directly: ISO from ClinVar (6):
- Nrp1 (neuropilin 1)
- Pde6d (phosphodiesterase 6D)
- Micall2 (MICAL-like 2)
- Pdia6 (protein disulfide isomerase family A, member 6)
- Arhgap29 (Rho GTPase activating protein 29)
- Parp6 (poly (ADP-ribose) polymerase family, member 6)
